NONMMUG030466
Mus musculus, miEAA, NPInter precursor

microRNAs (3):
mmu-mir-421, mmu-mir-23b, mmu-mir-23a
